# bicarbonate transport

Organism: Xenopus tropicalis
Source: Gene Ontology annotations
Aspect: biological process
Evidence codes: IBA biological aspect of ancestor; IEA electronic annotation

The directed movement of bicarbonate into, out of or within a cell, or between cells, by means of some agent such as a transporter or pore.

Genes annotated directly (1):
- cftr (cystic fibrosis transmembrane conductance regulator): acts upstream of or within, IEA | involved in, IBA

Genes annotated directly: involved in, IBA (9):
- slc4a1 (solute carrier family 4 member 1 (Diego blood group))
- slc4a10 (solute carrier family 4, sodium bicarbonate transporter, member 10)
- slc4a2 (solute carrier family 4 (anion exchanger), member 2)
- slc4a3 (solute carrier family 4 (anion exchanger), member 3)
- slc4a4 (solute carrier family 4 member 4)
- slc4a5 (solute carrier family 4 member 5)
- slc4a7 (solute carrier family 4, sodium bicarbonate cotransporter, member 7)
- slc4a8 (solute carrier family 4, sodium bicarbonate cotransporter, member 8)
- slc4a9 (solute carrier family 4 member 9)

Identifier: GO:0015701
Synonyms: hydrogencarbonate transport
Parent terms: is a transport
